Gene set: Spleen-nk cell
Species: Homo sapiens
Database: Harmonizome dataset Tabula Sapiens Gene-Cell Associations
Description: nk cell from spleen associated with CL_0000623 (Tabula Sapiens)
Set type: cell type
Association: gene-cell type associations by differential expression of gene across cell types
Measurement: gene expression by RNA-seq

Genes (100):
- KLRF1 (killer cell lectin like receptor F1)
- S1PR5 (sphingosine-1-phosphate receptor 5)
- GNLY (granulysin)
- NKG7 (natural killer cell granule protein 7)
- NCR1 (natural cytotoxicity triggering receptor 1)
- SH2D1B (SH2 domain containing 1B)
- GZMB (granzyme B)
- PTGDR (prostaglandin D2 receptor)
- KLRD1 (killer cell lectin like receptor D1)
- MLC1 (modulator of VRAC current 1)
- FGFBP2 (fibroblast growth factor binding protein 2)
- NMUR1 (neuromedin U receptor 1)
- COLQ (collagen like tail subunit of asymmetric acetylcholinesterase)
- IL2RB (interleukin 2 receptor subunit beta)
- SAMD3 (sterile alpha motif domain containing 3)
- YPEL1 (yippee like 1)
- MATK (megakaryocyte-associated tyrosine kinase)
- AREG (amphiregulin)
- CCL4 (C-C motif chemokine ligand 4)
- GOLGA8O (golgin A8 family member O)
- PYHIN1 (pyrin and HIN domain family member 1)
- PDZD4 (PDZ domain containing 4)
- FCRL6 (Fc receptor like 6)
- SLFN12L (schlafen family member 12 like)
- GOLGA8M (golgin A8 family member M)
- CD247 (CD247 molecule)
- MCTP2 (multiple C2 and transmembrane domain containing 2)
- CST7 (cystatin F)
- TMIGD2 (transmembrane and immunoglobulin domain containing 2)
- TXK (TXK tyrosine kinase)
- MYBL1 (MYB proto-oncogene like 1)
- LIM2 (lens intrinsic membrane protein 2)
- GZMA (granzyme A)
- CTSW (cathepsin W)
- IFNG (interferon gamma)
- CEP78 (centrosomal protein 78)
- DUSP2 (dual specificity phosphatase 2)
- PRR5L (proline rich 5 like)
- GPR65 (G protein-coupled receptor 65)
- HSH2D (hematopoietic SH2 domain containing)
- GSAP (gamma-secretase activating protein)
- DIP2A (DIP2 acetate--CoA ligase A)
- KLRK1 (killer cell lectin like receptor K1)
- TKTL1 (transketolase like 1)
- TBX21 (T-box transcription factor 21)
- DRAXIN (dorsal inhibitory axon guidance protein)
- PTPN4 (protein tyrosine phosphatase non-receptor type 4)
- SLFN13 (schlafen family member 13)
- GBP5 (guanylate binding protein 5)
- APBA2 (amyloid beta precursor protein binding family A member 2)
- KLRC1 (killer cell lectin like receptor C1)
- CD160 (CD160 molecule)
- ARHGAP9 (Rho GTPase activating protein 9)
- XCL2 (X-C motif chemokine ligand 2)
- ITGAL (integrin subunit alpha L)
- NME8 (NME/NM23 family member 8)
- TBC1D31 (TBC1 domain family member 31)
- RNF125 (ring finger protein 125)
- IL18RAP (interleukin 18 receptor accessory protein)
- CD7 (CD7 molecule)
- OTULIN (OTU deubiquitinase with linear linkage specificity)
- GRIK4 (glutamate ionotropic receptor kainate type subunit 4)
- PIP4K2A (phosphatidylinositol-5-phosphate 4-kinase type 2 alpha)
- GZMM (granzyme M)
- RUNX3 (RUNX family transcription factor 3)
- CCL5 (C-C motif chemokine ligand 5)
- LAIR2 (leukocyte associated immunoglobulin like receptor 2)
- HELB (DNA helicase B)
- OSBPL5 (oxysterol binding protein like 5)
- CD244 (CD244 molecule)
- IFNL1 (interferon lambda 1)
- AKNA (AT-hook transcription factor)
- NLRC3 (NLR family CARD domain containing 3)
- KIR2DL1 (killer cell immunoglobulin like receptor, two Ig domains and long cytoplasmic tail 1)
- ARK2C (arkadia (RNF111) C-terminal like ring finger ubiquitin ligase 2C)
- CD69 (CD69 molecule)
- DTHD1 (death domain containing 1)
- GNG2 (G protein subunit gamma 2)
- VPS37B (VPS37B subunit of ESCRT-I)
- OR2A25 (olfactory receptor family 2 subfamily A member 25)
- BTN3A1 (butyrophilin subfamily 3 member A1)
- ARL4C (ARF like GTPase 4C)
- SCLT1 (sodium channel and clathrin linker 1)
- REL (REL proto-oncogene, NF-kB subunit)
- IL2RG (interleukin 2 receptor subunit gamma)
- CD226 (CD226 molecule)
- EOMES (eomesodermin)
- CHST2 (carbohydrate sulfotransferase 2)
- KIF21B (kinesin family member 21B)
- HCST (hematopoietic cell signal transducer)
- FOSL2 (FOS like 2, AP-1 transcription factor subunit)
- SYNE1 (spectrin repeat containing nuclear envelope protein 1)
- CCL3 (C-C motif chemokine ligand 3)
- ABCB1 (ATP binding cassette subfamily B member 1)
- PRKCH (protein kinase C eta)
- ADGRE5 (adhesion G protein-coupled receptor E5)
- DUSP10 (dual specificity phosphatase 10)
- ZBTB1 (zinc finger and BTB domain containing 1)
- ATP8B4 (ATPase phospholipid transporting 8B4 (putative))
- ADAM8 (ADAM metallopeptidase domain 8)
